Organism: Homo sapiens
Source: miEAA, GO Annotations indirect mature

microRNAs (43):
hsa-miR-2467-3p, hsa-miR-377-3p, hsa-miR-5006-3p, hsa-miR-5589-3p, hsa-miR-6785-5p, hsa-miR-92b-3p, hsa-miR-211-5p, hsa-miR-623, hsa-miR-6883-5p, hsa-miR-6773-3p, hsa-miR-216a-3p, hsa-miR-149-3p, hsa-miR-190a-3p, hsa-miR-26b-5p, hsa-miR-578, hsa-miR-204-5p, hsa-miR-410-3p, hsa-miR-128-3p, hsa-miR-548c-3p, hsa-miR-513a-3p, hsa-miR-2467-5p, hsa-miR-526b-5p, hsa-miR-92a-3p, hsa-miR-4635, hsa-miR-3681-3p,
hsa-miR-3186-3p, hsa-miR-4728-5p, hsa-miR-34a-5p, hsa-miR-4755-5p, hsa-miR-5011-5p, hsa-miR-32-5p, hsa-miR-4446-5p, hsa-miR-6781-5p, hsa-miR-215-3p, hsa-miR-1277-5p, hsa-miR-25-3p, hsa-miR-3606-3p, hsa-miR-363-3p, hsa-miR-513c-3p, hsa-miR-760, hsa-miR-7112-5p, hsa-miR-6832-3p, hsa-miR-367-3p

microRNA set: microtubule nucleation by microtubule organizing center (GO:0051418)
